Organism: Sus scrofa
Source: Gene Ontology annotations
Aspect: biological process
Evidence codes: IBA biological aspect of ancestor; IEA electronic annotation; ISS sequence or structural similarity

Genes annotated directly (3):
- APOD (apolipoprotein D): involved in, ISS
- PTGIR (prostaglandin I2 receptor): involved in, IBA; IEA
- HMOX1 (heme oxygenase 1): involved in, IEA; ISS

Genes annotated directly: involved in, IEA (9):
IFNG TRIB1 BMP2 CTNNBIP1 IL12B TNFAIP3 IGFBP3 IL12A ANG

Further genes annotated to more specific terms (10):
ADIPOQ, APLN, CDKN1A, CNN1, EFEMP2, GPER1, IL10, MYOCD, SOD2, TGFB3

GO term: negative regulation of smooth muscle cell proliferation
Any process that stops, prevents or reduces the rate or extent of smooth muscle cell proliferation.
Identifier: GO:0048662
Synonyms: down regulation of smooth muscle cell proliferation; down-regulation of smooth muscle cell proliferation; downregulation of smooth muscle cell proliferation; negative regulation of SMC proliferation
Parent terms: is a negative regulation of cell population proliferation; is a regulation of smooth muscle cell proliferation
Regulates: negatively regulates smooth muscle cell proliferation
Child terms with annotated genes: negative regulation of vascular associated smooth muscle cell proliferation (10)
